GO term: rRNA small subunit aminocarboxypropyltransferase activity
Species: Aspergillus nidulans FGSC A4
Database: Gene Ontology annotations
Description: Catalysis of the reaction: N1-methylpseudouridine in small subunit rRNA + S-adenosyl-L-methionine = H+ + N1-methyl-N3-[(3S)-3-amino-3-carboxypropyl]pseudouridine in small subunit rRNA + S-methyl-5'-thioadenosine.
Identifier: GO:0106388
Parent terms: is a transferase activity, transferring alkyl or aryl (other than methyl) groups; is a catalytic activity, acting on a rRNA
Aspect: molecular function
Evidence codes: IBA biological aspect of ancestor; IEA electronic annotation

Genes annotated directly (1):
- ANIA_05711 (ribosome biogenesis protein TSR3): enables, IBA; IEA
